# TCMDC-123532

Organism: Homo sapiens
Source: DGIdb

Targets (8):
- RAD54L (RAD54 like): DTC
- POLB (DNA polymerase beta): DTC
- FEN1 (flap structure-specific endonuclease 1): DTC
- MAPK1 (mitogen-activated protein kinase 1): DTC
- KDM4A (lysine demethylase 4A): DTC
- EHMT2 (euchromatic histone lysine methyltransferase 2): DTC
- RAD52 (RAD52 DNA repair protein): DTC
- NR4A1 (nuclear receptor subfamily 4 group A member 1): DTC
